Life stage: 165 min post first-cleavage Ce
Species: Caenorhabditis elegans
Database: WormBase development annotations
Description: The time period encompassing the 165th minute post first cleavage at 20 Centigrade with respect to Sulston's lineage tree.
Identifier: WBls:0000276
Parent terms: is a occurrent; is a C. elegans life stage occurring during gastrulation; part of gastrulating embryo Ce

Genes expressed at this stage: WBPaper00040986 (104):
nhr-79, saeg-2, tbx-37, tbx-38, end-1, sup-37, tbx-9, hmg-11, myrf-2, lin-11, F16B12.6, lin-13, sdz-28, R144.3, dpl-1, eef-1A.1, nhr-2, mir-57, hsp-3, mab-5, ceh-6, pal-1, sdc-2, ceh-36, egl-5,
ceh-32, mep-1, ceh-43, eor-1, cnd-1, pax-3, end-3, ceh-21, hnd-1, pbrm-1, hmg-1.2, T22C8.3, die-1, madf-10, dsl-1, tbx-11, attf-2, F21D5.9, B0310.2, lsy-27, F38C2.7, pgp-2, hlh-3, isw-1, nhr-57,
C25D7.10, C50F7.5, egl-27, sea-1, ceh-41, gadr-1, dhhc-10, hlh-1, rbm-26, cdc-5L, nfyb-1, tps-2, unc-130, lir-2, attf-4, irx-1, nhr-25, his-72, elt-2, cwn-1, lin-1, mml-1, tbx-8, lin-26, elt-1,
glp-1, ZK185.1, nhr-68, elt-6, ref-1, hlh-26, pha-4, nhr-69, zip-9, pes-1, nob-1, sdz-38, tlp-1, moe-3, dve-1, lin-39, dpy-31, vab-7, skr-8, aptf-4, alr-1, pgp-3, fkh-4, elt-7, cep-1,
swsn-7, ref-2, ceh-27, sma-9
